Organism: Bos taurus
Source: Gene Ontology annotations
Aspect: biological process
Evidence codes: IEA electronic annotation; ISS sequence or structural similarity

Genes annotated directly (2):
- TNP1 (transition protein 1): involved in, ISS
- TNP2 (transition protein 2): involved in, ISS

Genes annotated directly: involved in, IEA (6):
- ASTL (astacin like metalloendopeptidase)
- CCBE1 (collagen and calcium binding EGF domains 1)
- GSK3B (glycogen synthase kinase 3 beta)
- NKD2 (NKD inhibitor of WNT signaling pathway 2)
- NLRC4 (NLR family CARD domain containing 4)
- SUFU (SUFU negative regulator of hedgehog signaling)

Further genes annotated to more specific terms (9):
ANXA2, CLEC3B, F12, GSN, MELTF, MYH9, PLGRKT, S100A10, TNF

GO term: positive regulation of protein processing
Any process that increases the rate, frequency or extent of protein maturation by peptide bond cleavage.
Identifier: GO:0010954
Synonyms: positive regulation of protein maturation by peptide bond cleavage
Parent terms: is a positive regulation of proteolysis; is a regulation of protein processing; is a positive regulation of protein maturation
Regulates: positively regulates protein processing
Child terms with annotated genes: Factor XII activation (1); positive regulation of plasminogen activation (7); positive regulation of protein processing in phagocytic vesicle (2)
